Cardellina canadensis: curated Gene Ontology annotations
Source: UniProt-GOA
Evidence codes: ISS sequence or structural similarity

mitochondrial inner membrane (cellular component, GO:0005743)
- MT-CYB (Cytochrome b): located in, ISS
